glucose-galactose malabsorption
Rattus norvegicus, Rat Genome Database disease ontology annotations

A glucose metabolism disease characterized by a defect in glucose and galactose transport across the intestinal brush border, resulting in neonatal onset of life-threatening watery diarrhea and dehydration, that has material basis in homozygous mutation in the SLC5A1 gene on chromosome 22q12.3.

Identifier: DOID:0070563
Synonyms: carbohydrate intolerance; complex carbohydrate intolerance; congenital glucose-galactose malabsorption; DIAR16; diarrhea 16; GGM
Parent terms: is a autosomal recessive disease; is a diarrhea; is a glucose metabolism disease; is a Malabsorption Syndromes
Evidence codes: ISO sequence orthology

Genes annotated directly (1):
- Slc5a1 (solute carrier family 5 member 1): ISO from CTD; ISO from OMIM; ISO from ClinVar PMID:10036327
